Organism: Homo sapiens
Source: ChIP-Atlas target genes
Method: ChIP-seq peaks within 1 kb of the transcription start site, averaged over public experiments; at most 1,000 genes are listed

Genes ranked by mean peak score (999):
DNAJA4, GOLGA6L6, BCL7A, CRYBB2, GPR85, CYSLTR2, SST, SLITRK2, OBSL1, INHA, PSMA8, LOC100132202, LCE1C, SLC35F3, RPAP3, ELAVL2, COLQ, LOC102723623, GOLGA6L22, SPRR4, NDNF, CHRM2, SLCO2A1, NDP, BASP1,
SPATA13, LUZP2, PAXBP1, SCARA5, PAQR9, GOLGA6L1, TGM2, ZNF331, MAP3K13, IL1R1, CRACR2A, ALOX12B, PTPRD, C1RL, ADGRG1, ALDH3A1, PHKA1, DTNA, PREX2, GRIK1, SAMD14, KRTAP10-11, WNT10B, MAX, ATN1,
NOMO2, TYR, CCR9, CABIN1, AXL, BRINP3, KLHL32, GCDH, NBL1, KCNK10, ADAMTSL2, PI3, COMP, CACNG3, RASSF5, BAIAP2L2, C8orf74, ETV3, DPPA5, HACD1, PDE1A, PACSIN2, NTNG2, WT1, TRHR,
PPP1R3E, GNAQ, SGCA, IL1RAPL1, GDF5, RBFOX2, MICAL2, SOX5, C17orf58, ARHGAP6, MPPED2, LMO2, FST, CELF4, SORCS1, SLC15A1, LSAMP, FRAS1, MUC16, CLDN25, CTXND2, OR11L1, BCL2, DGKA, CELF2,
MAP2, USP17L3, USP17L1, NRXN3, HMGB1, IGSF5, SERPINB7, C1QL4, VOPP1, REM2, CASP14, RAPGEF2, PNCK, DYNC1I1, CXCR6, POU4F1, GRIA2, SLC11A1, NDRG1, CPVL, CHN2, CDC37, PUS7L, IRAK4, BAG6,
RD3, NOMO3, NOMO1, HADHB, HADHA, DENND4B, CASC3, LOC645202, DRP2, CCN5, ZNF71, USP17L2, HAPLN1, IL17REL, NPY5R, CSF1, RHOC, RABGAP1L, WSCD1, LRFN2, IL2RB, TTC9, NTF3, SCRG1, SHOX2,
C1orf21, FAM107A, NSD3, ERICH6, PROX1, TM6SF2, EIF4G1, PREP, FRMD4A, TMEM132B, SYBU, PPFIBP2, LILRB1, MDGA2, TRIM7, GSTM4, HAS2, HMOX1, SOD2, PABPC5, ACAT2, TFAP4, CCDC22, KIRREL1, SPEF1,
ZNF236, GAL3ST4, TNFSF4, NDUFS3, MND1, KBTBD4, USP17L4, RUNDC3B, PSG6, TUBB2A, ARHGAP24, MRTFA, VSTM2L, MSRB2, MCU, WHRN, TSC22D4, PLEKHH2, FEZ1, KRTAP10-10, ZSWIM8, PAK3, GSDMA, MRPS21, ARAP3,
FOXP2, SYT8, IL1R2, MAP3K2, GAB1, DIXDC1, SIGIRR, VWA5B1, TAC4, FMO3, COLGALT2, KLK14, THRA, NHSL1, RNF150, MS4A10, LURAP1, KRT8, IQCJ-SCHIP1, IQCJ, FOXS1, TNNI1, TGFB2, ONECUT1, APOA2,
PDE4B, PIBF1, DIS3, JRK, GGT5, ONECUT2, TPR, SCN2A, ODR4, SLC14A2, IGSF21, WFDC12, SSC5D, IFNE, DGKB, SULF1, GHR, PAN3, HIVEP2, FGF23, BTN3A3, PPEF1, RTBDN, CHRFAM7A, CEACAM4,
ZBTB20, TRIM62, CCDC171, FAM241A, STAT6, CLIC1, AKNAD1, AIG1, SMAP2, PTCH1, MAP3K12, CD55, ST8SIA3, SEMA4F, HMGA2, NPAS3, LIN28A, CXXC4, CTXN2, CHD4, EIF2AK3, DUSP10, BTN3A2, PRDM6, KCNH7,
SLC6A6, CPED1, SSC4D, XPO1, SFRP2, KGD4, CEACAM5, MMP9, MECOM, RGS16, DENND2A, BIRC3, USP17L7, OLIG2, LTBP4, CLMN, ARHGEF3, PSD, GLIPR1, DICER1, RORC, MDFI, INSC, GABRB1, TAOK3,
FGFR4, ZMYM3, PRKCE, NRN1, CCL7, CCN1, OR1N2, OPN4, RIMS1, HTR3D, RAB7B, RAET1E, PHYH, NPR3, FAAP20, ZNF790, PLA2G4A, PCSK2, ITPRIP, VN1R4, SPDYE14, SPDYE10, CCL19, PRPF19, BCL9,
CLRN1, BECN2, WDR53, THAP10, LRRC49, FBXO45, OR1C1, GBP1, USP17L8, KCNH2, HTR1A, TPM4, SLC16A9, CSAG3, ZNF462, ARAP1, SLCO5A1, SOX13, BRWD3, RUFY3, SAMD13, ERAP1, ELP3, ARHGAP32, STX6,
DCD, ATP13A4, MYL6B, MYCT1, MAD2L2, LMO1, DRAXIN, KISS1, G0S2, GRM5, GLIS3, YJU2, USP17L10, NFIA, SLITRK5, RFX3, POU4F3, NPEPL1, CDK8, APOC2, APLP1, ZNF283, SLC9A4, SLC12A5, METTL21C,
GDA, CDX1, ADAMTS18, IFNG, PLA2G7, NPFFR1, TMEM232, SERPINA9, RHOBTB2, MUSTN1, MAGEC3, KCNA10, C3orf52, APOD, ANK3, SLC8A1, ADGRE2, LUC7L3, KIAA0319, FRK, DAAM1, MAEL, ILDR2, CACNG2, SERPINB13,
HSD17B2, APOBEC1, RIMBP3C, RIMBP3B, LMOD1, DHRS7C, CUX2, C11orf96, BNC1, EPHA10, CSRNP1, DGKK, C14orf180, SYT14, EPHX2, CCDC68, UBE2K, GAPDHS, ELMOD1, CD1B, CCZ1, ZBBX, PSMC2, CD5, ZKSCAN3,
TMEM139, TFR2, OR2A5, CCDC66, BCL11A, PAX3, IKZF4, MAPT, KRT77, ATP6V1G1, STXBP5L, NDST1, GABRA1, SLC7A3, NCKAP5, GFRA1, EPB41L1, RHOH, LIMCH1, INHBB, CHRNA2, LRRC32, ZNF385A, STAP1, MSH5,
LIMS1, CSDC2, WFDC5, PCSK5, HERC1, GRM1, PTPRZ1, SERPINA12, KIAA1755, FNIP2, GCNT2, CYB5R3, ZBTB44, WNT9B, FYB2, ELAPOR1, CFAP276, NPY4R, GPR137, NAV3, KIF11, ZSCAN16, SLC7A10, EIF3C, FXYD1,
SLC17A4, CPEB4, ZBTB38, SLPI, FAM171B, MGAM2, THBS1, PHF21A, CASP7, PSG8, PRMT8, NOS1, MDGA1, R3HDM2, KLK10, SH3KBP1, EMP2, WBP4, SMG6, RGS3, PLAGL1, PHC2, ELF1, ZFP14, ST8SIA1,
DCT, SEMA6D, LIMD1, DLGAP1, INTS5, CSMD2, SLC6A9, SCRN1, RYR3, PNPLA1, PKIB, KLC3, HSPBP1, VCX, ZNF860, TRPC7, OSBPL10, ARHGEF15, SLC44A5, NES, CLDN1, C10orf105, ACVR1, WNT5A, TRIB3,
MAF, SCML4, SPMIP5, SPTB, PEBP1, BBS12, CCN3, TNFSF8, SLC2A12, PAICS, MLEC, TMCC2, RICTOR, PRM2, DAB2, TRPC5, TRARG1, RTL4, SMYD3, FLI1, CAPSL, B3GALT5, AIFM2, GABRA3, CD300A,
ATXN1, SOX9, LOC645188, C14orf132, SLC1A6, HAS1, TMEM263, PAX1, HPSE2, SYT9, SEZ6, NRSN2, NCKAP1L, LGR6, KCNJ12, HTR3A, GRAMD1B, CD59, TNR, GBP6, SAXO5, NRIP2, NECAP1, CEACAM18, ATP2B4,
STMN4, PLAAT1, LCK, EPHX4, DPYSL3, CDH13, TSHZ2, TRPA1, ASGR2, ARID5B, ZNF197, SRFBP1, HECW2, FAT3, ASPRV1, WDTC1, B3GAT1, AMPD3, USB1, SHANK2, RAD52, MLLT3, LDB2, KIAA1958, HSDL2-AS1,
BMF, ANGPTL5, KRTAP22-2, RIMBP3, VWF, RPH3A, KRT15, KCTD15, FRMPD4, FAM81A, TSGA13, GPR139, CELF5, FCHSD2, TBX5, SSTR3, KCTD1, CNOT10, GABBR1, CMSS1, FGF1, ATP1A3, PDE8B, AGR2, UCP1,
TENM4, SNX16, SELPLG, RNF24, PSMF1, ADGRE5, SLITRK3, RBFOX3, KCNAB2, TOR2A, TIAM2, PDE4A, LOC105372440, GABRA4, FOXN1, ENTPD7, KRTAP23-1, GRM4, ELN, MYOC, LEF1, L3MBTL2, MACIR, CTTNBP2, ARRB1,
RPL26, MYT1L, KCNIP1, SOX8, LMF1, GABRA2, USP17L22, USP17L20, USP17L11, TRPV1, SLCO1A2, PRR23D2, PRR23D1, MYCBP2, LCE4A, FAM117A, C1QC, ZSWIM2, VPREB3, UGT1A6, RASGRF1, KNL1, FSD2, BCL6, MGST2,
HOXB13, SERINC2, PTCHD4, H4C8, GRIA3, FAT4, AGAP3, PSG2, DMTN, TCF4, INIP, CLEC16A, ARL6, SULT1C3, CHUK, WASF2, SMN2, SMN1, GCM2, RAMP3, RAB11A, FAIM, DMRT1, CDH12, HOXC8,
LRRC7, CCDC146, ARSF, PPP2R2C, NPY2R, MITF, KCND3, CACNG4, TMEM151B, CEACAM20, TCEA3, PIK3R5, KCNIP4, GPR68, CDC14A, ACSM1, TCEAL5, FER1L6, RBMS1, PRY2, PRY, CPLX2, MALL, GBA1, WNT1,
SPINK13, FOXI1, TNFSF15, TLDC2, NRG2, MIR1-1HG, TNRC6A, TEX15, ANXA2, OR4A15, ACVR1C, MTFR1L, KDELR1, SHROOM2, CHRNA7, TTYH2, PINLYP, DGKI, ZDHHC15, TMEM74B, ARK2C, PAX5, CRYM, PDE4D, SKAP2,
ALPK2, ACBD5, NDRG2, CSF2RB, ATP8A2, IPO11, TAP1, UPRT, OR10G9, SCPEP1, MAB21L2, HOXA3, EIF4E3, C8B, SLC4A10, NOL4, SMOC1, MME, VCY1B, VCY, UGT3A2, CLEC12B, RBM22, PDGFB, CHRDL2,
CD53, ZIC1, GTPBP2, SPACA6, SANBR, CDKN2A, SCN9A, MEIS2, ADAM10, ZFPM2, SSTR2, RC3H1, ZNF362, NDUFA2, IK, LOC102724560, CIMIP5, TMEM117, WNT8B, SERPINA11, ARPIN-AP3S2, ARPIN, ZNF471, TUBA1A, GPR88,
DMD, CEACAM1, CDC42EP5, RNPC3, LIM2, FBXO11, DLG2, IGF1, EPB41L3, PLA1A, GOLIM4, GLRA3, SACK1C, CREBBP, CA14, RNF17, PSG7, KCNN3, MMP16, AMIGO1, TMEM220, PTK2B, PLA2G2A, TMEM95, STARD13,
OVGP1, MAML3, ABCB5, PCDHB16, BMP1, SLC17A6, KRTAP10-4, IZUMO2, FAM107B, RLN2, PHGR1, MOGS, FSTL3, ADAMTSL1, RRM2B, KLF12, POLE2, DDR2, OPCML, TMEM100, CC2D2A, CHRM3, ZSCAN5A, TAS2R50, HTATIP2,
CD109, ZDHHC3, EXOSC7, CASQ2, RFTN2, POPDC2, GNA12, TNFSF14, PLXNB2, AMOTL2, ZNF83, CALN1, ZNF432, SCGB2B2, ZNF141, FAM168A, DENND2B, SYN2, DLGAP3, SLC8A2, EHF, CRCT1, TYRO3, EPS15L1, NOX4,
SMG5, GRIN2A, EVI2B, USP17L5, USP17L30, USP17L29, USP17L28, USP17L27, USP17L26, USP17L25, USP17L24, SPATA31A6, MEF2C, HSD17B6, CEP85L, AARS2, SEMA3A, GLT1D1, CIMIP2C, PRR19, PAFAH1B3, C3, PCSK1N, AFM, WASHC1,
ETV4, USP17L15, CFAP95, TMEM255A, S1PR3, SLC48A1, TNIK, STARD4, PSG9, PRLH, SLC45A3, SERPINE1, ZNF277, MRPL1, DOCK4, CXCL2, ANK2, ANAPC1, QRFPR, MYH7, TET3, SCGB2A1, MTAP, KLHL23, RELT,
PCDH11Y, GABRG1, ADAT2, RASSF9, FMOD, BMP3, SCML1, PLEKHO2, KCNK9, RHOB, NR4A1, GMNC, FBXL7, ELOVL2, ILF2, HNRNPH3, DDAH1, C8orf34, ADGRG7, SRSF11, PLCB4, LRRC40, HIP1, HTR4, CNPY1,
SNX32, MAPK10, TSLIG1, SERPINB6, SATB1, OTUD7B, MICOS10-NBL1, MICOS10, LAMB4, HOXA2, HIF3A, DLX3, ACSL1, PKIA, KIAA1217, ECE1, ZFHX3, WNT2, WNT16, WDR74, VSIR, NAIP, KLRD1, DPYSL2, CRP,
RIMBP2, MTOR, MORN4, CEACAM6, ARHGEF7, ACTR6, ABCB7, PLK5, NRG1, CER1, CD276, CAMK1G, ZNF710, XKR9, NTM, LZTS1, LACTB2, CDC25B, ANKS4B, ADIPOQ, ELFN2, LOC100509620, ABR, POLR2J3

Factor: NME2 (NME/NM23 nucleoside diphosphate kinase 2)
